ETS1 (mouse)
Mus musculus, Enrichr library TRANSFAC and JASPAR PWMs

Set type: genes with a predicted binding motif of a transcription factor near the promoter
Resource: http://jaspar.genereg.net/html/DOWNLOAD/

Genes (1681):
Septin1, Selenof, 1700012A03Rik, 1700029H14Rik, 1700056E22Rik, 1700067K01Rik, 1700067P10Rik, 1700123K08Rik, 1810009A15Rik, 1810030O07Rik, 2200002J24Rik, 2310022A10Rik, 2310033P09Rik, 2510039O18Rik, 2810021J22Rik, Marchf4, 4921509C19Rik, 4930449I24Rik, 4930486L24Rik, 4930579G24Rik, 4931414P19Rik, 5530400C23Rik, 6030458C11Rik, A3galt2, AA415398,
Aadacl2fm1, Aak1, Aamdc, Aasdhppt, Abca3, Abcc4, Abcc5, Abcg2, Abcg5, Abhd1, Abhd17b, Ablim1, Abr, Abraxas1, Acbd3, Acd, Ace2, Ackr5, Acly, Aco2, Acot4, Acsbg1, Acss3, Actl6a, Actn1,
Actr3b, Acvr1c, Acvr2b, Adamts15, Adamts19, Adamts3, Adamts8, Adat3, Adcy1, Adcy7, Adcy9, Add2, Adgrf1, Adgrg2, Adora3, Adprhl1, Adrb3, Afg3l2, Afp, Agl, Agpat3, Ahcyl2, AI464131, AI467606, Aimp1,
Akna, Akt2, Aktip, Aldh1l1, Aldh6a1, Alkbh5, Alms1, Alox12b, Alpk1, Amigo2, Amy1, Anapc11, Angel2, Ank1, Ank3, Ankrd17, Ankrd37, Ankrd52, Ankrd69, Ano6, Ano8, Anxa11, Anxa2, Anxa3, Ap2s1,
Apaf1, Api5, Appbp2, Appl2, Ar, Arap1, Arf4, Por, Arhgap12, Arhgef11, Arhgef15, Arhgef18, Arhgef2, Arhgef6, Arid2, Arid3c, Arln, Armc6, Armcx1, Armcx5, Arnt, Arpc1a, Arpc2, Arpc5l, Arpp21,
Ash2l, Asphd2, Aspm, Aste1, Atf3, Atf4, Atf7, Atg4c, Atl1, Atp1b1, Atp2a3, Atp2c2, Atp5me, Atp6v0a1, Atp9b, Atraid, AU022252, Aurkc, Avil, Avpr1a, AW551984, AW555464, Awat2, B2m, B3gat1,
B3GNT1, B3gnt5, B4galnt4, Bacc1, Bag5, Baiap2, Bambi, Banf1, BC005764, BC024479, BC030307, BC048507, BC051019, BC147527, Bcan, Bcap31, Bcl11a, Bcl9l, Bend6, Best1, Best3, Bgn, Bloc1s2, Bmi1, Bms1,
Bnip3, Bod1l, Bpifb2, Brca1, Brox, Brpf1, Btc, Btla, Btnl4, Btnl6, Bysl, C1d, C1ql1, C1ql3, C1qtnf3, C4bp, C86695, Ca2, Ca7, Cacna1h, Cadm1, Cadm3, Calb2, Calca, Camk4,
Capzb, Carm1, Cartpt, Casp12, Casq2, Cav2, Cav3, Cbfa2t2, Cbln2, Cbx2, Cbx7, Cc2d2a, Ccdc138, Ccdc163, Ccdc167, Ccdc192, Ccdc33, Ccdc42, Ccdc50, Ccdc57, Ccdc63, Ccdc73, Ccdc7a, Ccdc7b, Ccdc88a,
Ccdc88c, Ccin, Ccl11, Ccl9, Ccnd3, Ccnk, Ccnt1, Ccpg1, Ccr6, Ccr8, Cct4, Cd302, Cd4, Cd6, Cd80, Cdc40, Cdc42, Cdh11, Cdh24, Cdhr2, Cdhr5, Cdk18, Cdkl1, Cdo1, Cdt1,
Cdyl, Cebpb, Celf3, Cend1, Cep112, Cep63, Cep68, Ces1b, Cfap100, Cfap161, Cfap299, Cfap36, Cfap57, Cfap97d2, Cfl2, Cflar, Champ1, Chchd10, Chchd3, Chd1, Chdh, Chek2, Chga, Chmp2b, Chrna2,
Chrnb3, Chrng, Chst14, Chtop, Chuk, Cisd1, Cisd2, Clcn3, Clcn6, Cldn3, Cldn6, Clec16a, Clip3, Cmklr1, Cnih2, Cnn1, Cnnm2, Cnnm3, Cnot10, Cnot2, Cnot8, Cnppd1, Cnr1, Cntd1, Cntln,
Cntnap2, Cntrl, Cntrob, Coa5, Cobl, Cog4, Col1a2, Col4a2, Col5a3, Col6a5, Col8a1, Col9a1, Col9a2, Commd2, Cops6, Cops7a, Cops8, Coq10a, Coq8a, Coro1a, Cox7a1, Cpeb3, Cped1, Cplx3, Cpne2,
Cpxm2, Cracdl, Creb3l2, Creb3l3, Crebzf, Crip2, Crocc, Cryba4, Crybb1, Crygb, Cryz, Csl, Csmd1, Csnk1e, Cstf2t, Cstf3, Ctbp2, Cutal, Cwc22rt1, Cwc22rt2, Cwc22rt3, Cwc22rt4, Cwc22rt5, Cwc22rt6, Cwc22rt7,
Cxadr, Cxcl14, Cxcr1, Cyb5d1, Cyba, Cybrd1, Cyfip2, Cyp2j9, Cyp2u1, Cyp51, Cyth3, D1Pas1, Dapk1, Dapl1, Dcdc2a, Dcp1a, Dcph1, Dct, Dcun1d4, Ddx25, Ddx3x, Dedd, Defa21, Defa22, Defa34,
Defa35, Defa37, Defa41, Defa5, Defb28, Defb29, Dera, Dexi, Dhrs9, Dhx29, Dhx34, Diaph3, Dio3, Disp2, Dkk1, Dlc1, Dlg2, Dlg3, Dlgap2, Dll4, Dlx5, Dmac1, Dmac2, Dmbx1, Dmrta1,
Dnaaf19, Dnaaf6, Dnai4, Dnajb11, Dnajb3, Dnajb4, Dnajb9, Dnajc15, Dnajc8, Dnali1, Dnase1l3, Dntt, Dpep1, Dph2, Dph6, Dpy30, Dqx1, Drc2, Drd5, Dscam, Dscaml1, Dse, Dsg1a, Dsg1b, Dsg2,
Dthd1, Dtnb, Duox2, Duoxa2, DUSP13, Dux, Dvl3, E2f4, Eaf1, Ears2, Ece1, Echdc3, Eef1akmt2, Eef1d, Efcab14, Eftud2, Egln1, Egr2, Eif1ad3, Eif1ad4, Eif1ad7, Eif1ad8, Eif2ak3, Eif4a1, Eif4enif1,
Eif5a, Eif5a2, Elavl2, Ell2, Elmo2, Eln, Emb, Eme1, Emilin3, Eml3, Emp2, Emsy, En1, Endou, Enpp3, Ep300, Ep400, Epha6, Epha8, Ephb4, Ephx1, Eps15l1, Eps8l2, Erbb2, Erc1,
Ercc3, Erg28, Erich1, Erlin2, Etfdh, Etv5, Exoc3l, Exosc8, Fabp9, Faim2, Fam163a, Fam168b, Fam181b, Fam186b, Fam221a, Fam3a, Fam47e, Fam53a, Fam53b, Fancg, Fbn2, Fbxl15, Fbxl3, Fbxl6, Fbxo3,
Fbxo33, Fbxo42, Fbxo48, Fbxo7, Fbxw13, Fbxw21, Fcrlb, Fermt1, Fev, Fezf1, Fgf14, Fgf16, Fgf8, Fgl1, Fis1, Fkbp10, Fkbp5, Fli1, Flii, Flrt2, Fmo6, Fnip1, Folh1, Fosl1, Foxb2,
Foxj3, Foxl3, Fpgs, Frmd3, Frmd4a, Frmd5, Fshr, Fstl1, Fstl4, Fuca2, Furin, Fyttd1, Gab3, Gabra5, Gabrd, Gabrp, Gabrr2, Gadd45a, Gadd45g, Gadl1, Galnt11, Galnt17, Galnt2, Galnt9, Galr3,
Gamt, Ganc, Garin3, Garnl3, Gask1b, Gata4, Gatd3a, Gbx2, Gcdh, Gdf6, Gdf9, Gfra1, Gga1, Gga3, Ggh, Ghrhr, Ghrl, Gins3, Glb1l3, Glipr1, Glp2r, Glrx3, Gltp, Gm10136, Gm14151,
Gm14288, Gm15427, Gm3336, Gm5082, Gm5111, Gm5622, Gm5780, Gm9839, Gmds, Gmpr, Gna11, Gnal, Gns, Gosr1, Gp5, Gp9, Gpc5, Gpd1, Gpm6a, Gpr180, Gpr35, Gpr68, Gpr85, Gprasp1, Gprc5b,
Gpsm2, Gramd4, Grcc10, Gria4, Grid1, Grina, Grk1, Grm4, Grsf1, Gsap, Gsg1l, Gspt2, Gtf2a2, Gtf2f2, Gtf2h4, Gtpbp10, Gtpbp3, Ngb, Gtpbp8, Guca1a, Gucy2c, H1f1, H1f10, H2-M2, H2-Q2,
H2ac4, H2bc3, H3c1, H3c2, H3c3, H4c16, H4c3, Hacd1, Hal, Has2, Haus3, Havcr2, Hbb-bs, Hcfc2, Hcn2, Hdac9, Hddc2, Hdgfl3, Hdhd2, Hdc, Hectd3, Herpud1, Hes1, Hexb, Heyl,
Hhex, Hipk1, Hipk3, Hjv, Hlx, Hnrnpdl, Hnrnpf, Hnrnpm, Hnrnpr, Hoxa11, Hoxb4, Hoxd12, Hpf1, Hps6, Hpse, Hrct1, Hs2st1, Hs6st1, Hsd17b2, Hsd3b5, Hsf1, Hsfy2, Hsp90b1, Hspd1, Hspg2,
Htatip2, Htra1, Hycc2, Hykk, Ide, Idh3g, Ifitm2, Ifng, Ift27, Ift88, Igf2, Igfbp1, Igsf1, Ikbip, Il15, Il17d, Il17re, Il1r2, Il1rapl1, Il1rn, Il20, Il3, Il34, Il36b, Il3ra,
Il5, Ildr1, Insig2, Insl5, Insr, Ip6k2, Ipmk, Ipp, Ireb2, Irs1, Irs3, Ist1, Itga8, Itgae, Itgav, Itgb3bp, Itgb6, Itih3, Itih5, Itpr1, Jak2, Jam3, Jaml, Jmy, Kalrn,
Kansl1l, Kars1, Kcnab1, Kcnd3, Kcnip3, Kcnj1, Kcnj15, Kcnj6, Kcnmb2, Kcnq2, Kdelr3, Kdm2a, Kdm5a, Khk, Kif12, Kif19a, Kif3b, Klhl10, Klhl22, Klhl26, Klhl40, Klk10, Kncn, Knstrn, Kpna2,
Krr1, Krt1, Krt24, Krt83, Krtap4-16, Krtap4-8, Krtcap3, Krtdap, Kti12, Lalba, Lamtor2, Large1, Layn, Lce1g, Lcn2, Lect2, Lilra6, Limd1, Tgs1, Lipc, Lipf, Lpar2, Lpin2, Lrfn5, Lrit1,
Lrit2, Lrp5, Lrrc14b, Lrrc20, Lrrc24, Lrrc26, Lrrc71, Lrsam1, Lrtm2, Lsm11, Lsm12, Lst1, Ltf, Lurap1l, Ly6c2, Lysmd1, Lzts1, Macrod1, Macroh2a2, Mael, Maged2, Mak16, Map1b, Map1s, Map3k13,
Map3k8, Map4k3, Map4k5, Map6, Map9, Marf1, Mat2b, Mavs, Mb21d2, Mblac1, Mcm6, Mcrs1, Mdk, Mdm4, Me2, Mea1, Med20, Med23, Med25, Med27, Hgf, Metap1, Metrnl, Mettl17, Mex3b,
Mfap3l, Mgarp, Mgll, Mical2, Mid1ip1, Mief2, Mier1, Minar2, Minpp1, Mipep, Mitd1, Mkrn2os, Mlxip, Mmp11, Mmp14, Mmp24, Mgat2, Morn1, Morn4, Mplkipl1, Mrgprb5, Mrgprh, Mroh8, Mrpl12, Mrpl13,
Mrpl21, Mrpl27, Mrpl32, Mrpl34, Mrpl37, Mrpl45, Mrpl57, Mrps16, Mrs2, Mrtfa, Msantd4, Mta3, Psap, Mtcl1, Mtf1, Mthfr, Mtif2, Mtnr1b, Mtrex, Mtrf1, Muc5b, Mvb12b, Mxd4, Mxi1, Mycbpap,
Mycn, Myct1, Myf6, Myh10, Myh7, Myh7b, Myh8, Myl3, Myl4, Mymx, Myo1g, Myod1, Myom3, Myrip, Naa16, Naa38, Nadk, Naip1, Nampt, Nap1l1, Nap1l2, Nbea, Nbr1, Ncald, Ncam1,
Ncln, Ndrg3, Ndufa10, Ndufb3, Ndufb6, Ndufb7, Ndufs8, Nedd9, Nelfb, Nfatc1, Nfe2l2, Ngly1, Niban3, Nin, Ninl, Nipa1, Nle1, Nlrp12, Nmb, Nmnat3, Noa1, Nod1, Nolc1, Nomo1, Notch2,
Nova1, Noxo1, Noxred1, Npas2, Cnp, Npr1, Nr1d2, Nr2f2, Nrbp2, Nrxn1, Nsd1, Nsun2, Nt5c3b, Nt5dc3, Ntaq1, Ntn4, Nudt10, Nudt15, Nudt16l1, Nudt2, Nudt4, Nup107, Nup42, Nup54, Nup62cl,
Nup93, Nxpe4, Nyap2, Ociad2, Ocstamp, Odad2, Olfm1, OLFR301, Omg, Ooep, Optc, Or10a3m, Or10a4, Or10ak11, Or10d4c, Or10v1, Or11i1, Or11m3, Or12j5, Or13a18, Or13c7b, Or14j10, Or14j2, Or1e32, Or1j16,
Or2b2, Or2b2b, Or2d36, Or2h15, Or2n1, Or2n1b, Or2n1c, Or2n1d, Or2n1e, Or2t43, Or2t46, Or2t47, Or2t49, Or2y10, Or2y1d, Or2y1e, Or2y8, Or4b1, Or4b1b, Or4b1c, Or4p18, Or51a10, Or51a5, Or51af1, Or52ac1,
Or52n4, Or5af1, Or5af2, Or5au1, Or5d36, Or5m13b, Or6c217, Or8s2, Or9e1, Orai2, Orc5, Orc6, Osr2, Ost4, Otop2, Otud1, Otud4, Ovca2, P2rx4, P2rx7, P3h1, Pabir2, Pabpc6, Pacsin2, Pak3,
Pak4, Palmd, Pals2, Papss2, Paqr4, Paqr7, Parva, Patl2, Patz1, Pcbd1, Pcdhac1, Pcdhb16, Pcdhb17, Pcdhga1, Pcdhga2, Pcdhgc3, Pcnx2, Pcsk5, Pcx, Pdcd11, Pdcd6, Pdcd6ip, Pde7a, Pdzrn3, Peli1,
Pet100, Pex11g, Pex5l, Pgrmc2, Phactr2, Phc1, Phc2, Phf5a, Phf8, Phgdh, Phlda2, Phrf1, Pias3, Pias4, Pierce2, Pigq, Pigu, Pik3c2a, Pik3cd, Pira1, Pkmyt1, Pkn1, Pknox2, Pla2g2c, Plac1,
Plb1, Plcd1, Plcg2, Plec, Plekha3, Plekha5, Plekhg2, Plekhm1, Plpp5, Plppr5, Pls3, Plscr3, Pms1, Pnma8a, Pnpla8, Pnrc2, Poln, Polr1b, Polr2b, Rbp4, Polr2k, Pon1, Pop5, Popdc2, Pou3f2,
Pou4f1, Pou4f2, Pou5f2, Ppp1cb, Ppp1r14b, Ppp1r14bl, Ppp1r1b, Ppp1r3c, Ppp5c, Ppp6r3, Ppt2, Pptc7, Pqbp1, Pramel13, Pramel48, Prdx5, Preb, Prex2, Prkacb, Prkag2, Prkag3, Prkch, Prkrip1, Prl8a1, Prlh,
Prodh, Prok1, Prpf18, Prpsap1, Prr29, Prrt2, Prrx2, Prss39, Prss48, Psd, Psmc3ip, Psmd9, Psmg3, Ptbp1, Ptges2, Ptgr1, Ptgs1, Ptk2, Ptpn11, Ptpn13, Ptpn21, Ptprj, Ptprn2, Pttg1, Ptx4,
Pura, Purb, Pus3, Pus7l, Pwwp2b, Pwwp4b, Pycr2, Pym1, Qars1, Qpct, Qsox2, R3hdm1, Rab3b, Rab8a, Rabgap1, Rabgef1, Rac1, Rad18, Rad21, Raf1, Ramac, Ramacl, Ranbp3l, Rap2a, Rapsn,
Rasd2, Rasgrp3, Rbak, Rbfa, Rbm12b1, Rbm39, Rbms1, Rbpjl, Rce1, Rcvrn, Rdh10, Rdm1, Rec114, Reg2, Rell1, Rfesd, Rfpl4b, Rgs1, Rhof, Rhog, Rhox11, RHOX3B, Rhox3c, Rhox3e, Rhox3f,
Rhox3g, Rhox6, Rhox7a, Rhox9, Ribc1, Ribc2, Rictor, Rigi, Rilpl2, Rint1, Ripk4, Ripor2, Rmp24, Rnasek, Rnf103, Rnf114, Rnf148, Rnf166, Rnf217, Rnf24, Rnf38, Rnf4, Rnf8, Robo1, Rom1,
Rpap3, Rpgr, Rpl12, Rpl13, Rpl18a, Rpl32, Rpl35, Rpp21, Rpp25, Rprd1b, Rprd2, Rps13, Rps21, Rps23rg1, Rps6ka5, Rragb, Rras, Rsbn1, Rsl1d1, Rtf2, Rtl9, Rtn2, Rtp1, Rtraf, Rttn,
Rxfp2, S100a10, Saal1, Sack1a, Sae1, Sap30bp, Sar1b, Sds, Scaf4, Scamp4, Scamp5, Cd36, Scd3, Scd4, Scgb1b30, Scgb2b2, Scgb2b26, Scimp, Scn2a, Scn3b, Scn7a, Scn8a, Scnm1, Sct, Sctr,
Sdccag8, Sec23a, Selplg, Sema6b, Semp2l1, Sepsecs, Serbp1, Serinc2, Serinc5, Serpina3c, Serpine1, Serpine2, Sertad2, Sertad4, Setd3, Sez6, Sf3a3, Sf3b3, Sf3b6, Sfmbt2, Sftpb, Sgca, Spp1, Sgsm3, Sh2b1,
Sh2b3, Sh2d1b1, Sh3bgrl2, Sh3bp4, Sh3d19, Sh3kbp1, Shisa4, Shisa9, Siglec1, Sil1, SIP1, Sit1, Six5, Sla2, Slc16a14, Slc18a3, Slc19a1, Slc19a3, Slc23a4, Slc25a17, Slc25a29, Slc26a2, Slc28a1, Slc2a3, Slc32a1,
Slc33a1, Slc35f5, Slc36a2, Slc36a3, Slc37a3, Nat2, Slc4a11, Slc4a5, Slc52a2, Slc52a3, Slc5a6, Slc5a8, Slc60a1, Slc67a1, Slc6a1, Slc6a12, Slc6a20a, Slc6a5, Slc6a9, Slc9a8, Slc9b1, Smc5, Smg7, Smim5, Snapc3,
Snip1, Snph, Snrnp25, Snrnp35, Snrpa1, Snrpe, Sntg1, Snu13, Snx2, Snx4, Snx8, Sod2, Sohlh2, Sorcs1, Sost, Sox11, Sox14, Sp3, Sp4, Sp7, Spata1, Spata32, Spata45, Spdef, Spdya,
Speer4f1, Spef1l, Spen, Sphkap, Spint2, Spmap2l, Spmip4, Sppl2b, Sptbn1, Sptlc3, Spty2d1, Srd5a1, Srl, Srp14, Srrm4, Srsf6, Srsf9, Ssh1, Ssr2, Ssr4, Sstr4, St14, St7, St8sia5, Stab1,
Stag2, Stat6, Stil, Stk33, Stpg2, Strip1, Stx12, Sugp2, Sult2b1, Sumo1, Supt20, Sv2a, Svil, Synj1, Syt8, Sytl3, Taar2, Taar7d, Taar7f, Tacc2, Taf5l, Taf7, Taf8, Tafa4, Taok2,
Tas1r2, Tas2r107, Tas2r123, Tbc1d22b, Tbc1d24, Tbc1d31, Tbcc, Tbck, Tbp, Tbx20, Tcstv5a, Tdpoz8, Tdrp, Tead1, Tead2, Tecr, Teddm2, Tektip1, Tent5b, Terf1, Tescl, Tex38, Tex54, Tfap4, Tfb1m,
Tfcp2l1, Tgfb3, Tgfbr3l, Thumpd3, Ticam1, Tigd5, Timp1, Timp2, Tinag, Tlcd4, Tll2, Tm9sf1, Tmc2, Tmem102, Tmem106c, Tmem107, Tmem145, Tmem217, Tmem229b, Tmem239, Tmem253, Tmem50a, Tmem62, Tmem68, Tmem91,
Tmigd1, Tmod3, Tmpo, Tmsb10, Tmx3, Tmx4, Tnfaip1, Tnfrsf10b, Tnfrsf12a, Tnfrsf13c, Tnfrsf26, Tnfsf15, Tnni3, Tnni3k, Tomm20, Tomm70a, Top2a, Topbp1, Tpd52, Tpm3, Tpo, Tpr, Traf4, Traf5, Traf6,
Tram2, Trap1, Trappc1, Trappc9, Trarg1, Trim28, Trim56, Trim69, Trim71, Trio, Trip4, Troap, Trp53bp1, Trps1, Trpv4, Tsen34, Tsfm, Tsga8, Tshr, Tsnax, Tssc4, Tssk2, Tstd1, Tstd2, Ttc38,
Ttc39a, Ttc4, Ttll11, Ttll13, Tubb4a, Tubgcp3, Tuft1, Twist1, Tyw3, U2af1, Uba7, Ubac2, Ubap2, Ubash3a, Ube2b, Ube2f, Ube2i, Ube2j2, Ube2v2, Ubqln4, Ubxn10, Uggt1, Ugp2, Ugt1a7c, Ugt2b36,
Umodl1, Unc50, Unc5b, Unc80, Uncx, Upb1, Upk3a, Uqcrb, Urb1, Urb2, Urgcp, Urod, Use1, Ush1g, Usp11, Usp15, Usp21, Usp35, Usp43, Usp54, Utf1, Utp11, Utp14a, Uts2, Uty,
Vav2, Vcan, Vdac2, Vegfa, Vgf, Vgll4, Vma21, Vmn1r207, Vmn1r40, Vmn1r66, Vmn2r101, Vmn2r5, Vmn2r9, Vps35, Vps37c, Vps4a, Vps9d1, Vsig2, Vstm2l, Vstm5, Vwa3a, Vwa5b1, Vwce, Vwde, Wapl,
Wasf1, Wbp1l, Wdfy1, Wdr11, Wdr24, Wdr27, Wdr35, Wdr5b, Wdr7, Wdr76, Wfdc6b, Wfdc8, Wfs1, Wmp, Wnt11, Wnt4, Wnt7b, Wsb1, Wt1, Wwp2, Xab2, Xkr8, Xlr5a, Xlr5b, Xpot,
Xylt2, Yae1d1, Ybx1, Ypel3, Ywhag, Zbtb21, Zbtb26, Zbtb33, Zbtb4, Zbtb41, Zbtb47, Zc3h7a, Zdhhc20, Zdhhc4, Zfhx3, Zfp1006, Zfp1009, Zfp12, Zfp128, Zfp13, Zfp174, Zfp213, Zfp217, Zfp236, Zfp334,
Zfp365, Zfp369, Zfp36l1, Zfp507, Zfp592, Zfp616, Zfp62, Zfp658, Zfp664, Zfp708, Zfp735, Zfp74, Zfp764l1, Zfp865, Zfp872, Zfp874a, Zfp882, Zfp932, Zfp952, Zfp968-ps, Zfp970, Zfpm2, Zfyve27, Zfyve9, Zmynd11,
Zmynd19, Znrf1, Znrf4, Zranb3, Zscan10, Zyg11b
